microRNA set: AAGAAUC
Species: Mus musculus
Database: miEAA, miRBase Seed family mature

microRNAs (1):
- mmu-miR-216c-5p
